Adenoviridae Infections
Homo sapiens, miEAA, MNDR precursor

microRNAs (141):
- hsa-let-7a-1
- hsa-let-7a-2
- hsa-let-7a-3
- hsa-let-7f-1
- hsa-let-7f-2
- hsa-mir-1-1
- hsa-mir-1-2
- hsa-mir-101-1
- hsa-mir-101-2
- hsa-mir-103a-1
- hsa-mir-103a-2
- hsa-mir-103b-1
- hsa-mir-103b-2
- hsa-mir-105-1
- hsa-mir-105-2
- hsa-mir-1184-1
- hsa-mir-1233-1
- hsa-mir-1233-2
- hsa-mir-124-1
- hsa-mir-124-2
- hsa-mir-124-3
- hsa-mir-125b-1
- hsa-mir-125b-2
- hsa-mir-128-1
- hsa-mir-128-2
- hsa-mir-1285-1
- hsa-mir-1285-2
- hsa-mir-129-1
- hsa-mir-129-2
- hsa-mir-1302-1
- hsa-mir-1302-2
- hsa-mir-1302-3
- hsa-mir-1302-4
- hsa-mir-1302-5
- hsa-mir-1302-6
- hsa-mir-1302-7
- hsa-mir-1302-8
- hsa-mir-133a-1
- hsa-mir-133a-2
- hsa-mir-135a-1
- hsa-mir-135a-2
- hsa-mir-138-1
- hsa-mir-138-2
- hsa-mir-151a
- hsa-mir-153-1
- hsa-mir-153-2
- hsa-mir-16-1
- hsa-mir-16-2
- hsa-mir-181a-1
- hsa-mir-181a-2
- hsa-mir-181b-1
- hsa-mir-181b-2
- hsa-mir-194-1
- hsa-mir-194-2
- hsa-mir-196a-1
- hsa-mir-196a-2
- hsa-mir-1972-1
- hsa-mir-199a-1
- hsa-mir-199a-2
- hsa-mir-19b-1
- hsa-mir-19b-2
- hsa-mir-203a
- hsa-mir-218-1
- hsa-mir-218-2
- hsa-mir-24-1
- hsa-mir-24-2
- hsa-mir-26a-1
- hsa-mir-26a-2
- hsa-mir-29b-1
- hsa-mir-29b-2
- hsa-mir-30c-1
- hsa-mir-30c-2
- hsa-mir-3130-1
- hsa-mir-3130-2
- hsa-mir-3179-1
- hsa-mir-3179-2
- hsa-mir-3179-3
- hsa-mir-320b-1
- hsa-mir-320b-2
- hsa-mir-320c-1
- hsa-mir-320c-2
- hsa-mir-320d-1
- hsa-mir-320d-2
- hsa-mir-329-1
- hsa-mir-329-2
- hsa-mir-371a
- hsa-mir-376a-1
- hsa-mir-376a-2
- hsa-mir-378d-1
- hsa-mir-378d-2
- hsa-mir-450a-1
- hsa-mir-450a-2
- hsa-mir-451a
- hsa-mir-486-1
- hsa-mir-509-1
- hsa-mir-509-2
- hsa-mir-509-3
- hsa-mir-512-1
- hsa-mir-512-2
- hsa-mir-513a-1
- hsa-mir-513a-2
- hsa-mir-514a-1
- hsa-mir-514a-2
- hsa-mir-514a-3
- hsa-mir-515-1
- hsa-mir-515-2
- hsa-mir-516a-1
- hsa-mir-516a-2
- hsa-mir-516b-1
- hsa-mir-516b-2
- hsa-mir-518a-1
- hsa-mir-518a-2
- hsa-mir-519a-1
- hsa-mir-519a-2
- hsa-mir-521-1
- hsa-mir-521-2
- hsa-mir-526a-1
- hsa-mir-526a-2
- hsa-mir-548a-1
- hsa-mir-548a-2
- hsa-mir-548a-3
- hsa-mir-548d-1
- hsa-mir-548d-2
- hsa-mir-550a-1
- hsa-mir-550a-2
- hsa-mir-550a-3
- hsa-mir-550b-1
- hsa-mir-550b-2
- hsa-mir-663a
- hsa-mir-664a
- hsa-mir-7-1
- hsa-mir-7-2
- hsa-mir-7-3
- hsa-mir-9-1
- hsa-mir-9-2
- hsa-mir-9-3
- hsa-mir-92a-1
- hsa-mir-92a-2
- hsa-mir-941-1
- hsa-mir-941-3
- hsa-mir-941-4
